Organism: Drosophila melanogaster
Source: FlyEnrichr library GO Biological Process GeneRIF Predicted zscore
Set type: genes predicted for the term from their co-expression with genes already linked to it

Genes (14):
ball BubR1 Cap-D2 Cul4 Dis3 emb feo Klp61F Lam ncd pav PCNA sti Vang

Gene set: regulation of mRNA processing (GO:0050684)
